# response to purine-containing compound

Organism: Homo sapiens
Source: Harmonizome dataset GO Biological Process Annotations 2025
Set type: biological process
Association: gene-biological process associations from curated gene annotations
Measurement: association by literature curation

Any process that results in a change in state or activity of a cell or an organism (in terms of movement, secretion, enzyme production, gene expression, etc.) as a result of a purine-containing compound stimulus. (Gene Ontology, GO_0014074)

Genes (26):
RYR1, ADA, ENPP1, ASPH, P2RX4, TRPM2, P2RY1, P2RX7, NT5E, TRPC3, ADORA1, RYR2, ABCC9, P2RY6, NDUFS4, GDNF, DUOX2, STAT1, ADORA2A, TLR7, DGKQ, KCNJ11, DUOX1, CITED1, CREB1,
VGF

Link: http://amigo.geneontology.org/amigo/term/GO:0014074
